Organism: Homo sapiens
Source: miEAA, NPInter mature

microRNAs (1):
- hsa-miR-877-3p

microRNA set: ECI2
